# Aicardi syndrome

Organism: Homo sapiens
Source: Rat Genome Database disease ontology annotations
Evidence codes: IAGP association of genotype and phenotype

A syndrome that is characterized by absence or underdeveloped tissue connecting the left and right halves of the brain, infantile spasms and chorioretinal lacunae, which are defects in the light-sensitive tissue at the back of the eye.

Genes annotated directly (1):
- ARX (aristaless related homeobox): IAGP from ClinVar PMID:25741868

Identifier: DOID:8461
Synonyms: Agenesis of Corpus Callosum with Chorioretinal Abnormality; Agenesis of Corpus Callosum with Infantile Spasms and Ocular Abnormalities; AIC; Aicardi's Syndrome; Callosal Agenesis and Ocular Abnormalities; chorioretinal anomalies with ACC
Parent terms: is a X-linked monogenic disease; is a syndrome; is a Agenesis of Corpus Callosum; is a Hereditary Eye Diseases; is a Congenital Abnormalities
